InterPro Predicted Protein Domain Annotations
Organism: Homo sapiens
Source: Harmonizome
Protein domains predicted for gene products based on sequence similarity to known domain signatures

## Calpain-10
Genes: CAPN10

## Protein of unknown function DUF2048
Genes: ABHD18

## Dynamin-1
Genes: DNM1

## Rad1/Rec1/Rad17
Genes: RAD1

## Epsin-3, metazoa
Genes: EPN3

## Dystrophin
Genes: DMD, UTRN

## Uncharacterised protein C2orf42
Genes: C2orf42

## Peptidase S1A, Tysnd1
Genes: TYSND1

## Tweety
Genes: TTYH1, TTYH2, TTYH3

## Calpain-13
Genes: CAPN13

## P2X3 purinoceptor
Genes: P2RX3

## SHQ1 protein
Genes: SHQ1

## Neuropilin-1
Genes: NRP1

## Retrotransposon gag domain
Genes: PEG10, RTL5, RTL1

## Melatonin receptor 1A
Genes: MTNR1A, MTNR1B

## Structural maintenance of chromosomes protein
Genes: SMC1A, SMC1B, SMC2, SMC4

## Intraflagellar transport protein 43
Genes: IFT43

## Erythropoietin
Genes: EPO

## Vps4 oligomerisation, C-terminal
Genes: FIGNL1, KATNA1, KATNAL1, VCP, VPS4A, VPS4B

## Putative hydrolase RBBP9/YdeN
Genes: RBBP9

## Cysteinyl leukotriene receptor 1
Genes: CYSLTR1

## Neurexin-1
Genes: NRXN1

## Protein diaphanous homologue 2
Genes: DIAPH2

## Sodium:neurotransmitter symporter, noradrenaline
Genes: SLC6A2

## DDT domain, subgroup
Genes: BAZ1A, BAZ1B, BAZ2A, BAZ2B, BPTF

## Bibrotoxin/Sarafotoxin-D
Genes: EDN1, EDN2, EDN3

## Tubulin monoglycylase TTLL3
Genes: TTLL3

## Peptidase M18, domain 2
Genes: DNPEP

## Shroom2
shroom family member 2. The protein encoded by this gene shares significant similarities with the apical protein from Xenopus laevis which is implicated in amiloride-sensitive sodium channel activity. This gene is a strong candidate gene for ocular albinism type 1 syndrome. [provided by RefSeq, Jul 2008] (NCBI Entrez Gene Database, 357)
Genes: SHROOM2

## Protein S100-G
Genes: S100G

